Cholinergic Neuron, Brain
Mus musculus, CellMarker 2.0

Cell Ontology: CL:0000108
Papers: Single nuclei RNA sequencing of the rat AP and NTS following GDF15 treatment. Molecular metabolism 2021 (PMID 34942400)
Tissue: Brain
Condition: normal

Marker genes (1):
- Slc5a7 (solute carrier family 5 (choline transporter), member 7): experiment (PMID 34942400)
